Organism: Candida albicans SC5314
Source: Gene Ontology annotations
Aspect: cellular component
Evidence codes: IBA biological aspect of ancestor

Genes annotated directly (1):
- CAALFM_C104280CA (GPI-anchor transamidase): part of, IBA

Further genes annotated to more specific terms (11):
- CAALFM_C601370WA (uncharacterized protein)
- MNN11 (alpha-1,6-mannosyltransferase)
- MNN9
- ANP1 (Anp1p)
- VAN1 (Van1p)
- DPM2 (Dpm2p)
- GPI14
- DPM3 (Dpm3p)
- OCH1 (Och1p)
- HOC1 (alpha-1,6-mannosyltransferase)
- CAALFM_C602940CA (uncharacterized protein)

GO term: mannosyltransferase complex
A complex that possesses mannosyltransferase activity.
Identifier: GO:0031501
Parent terms: is a intracellular protein-containing complex; is a transferase complex
Child terms with annotated genes: mannan polymerase complex (7); dolichol-phosphate-mannose synthase complex (2); glycosylphosphatidylinositol-mannosyltransferase I complex (2)
